ubiquitin-dependent protein catabolic process via the N-end rule pathway
Sus scrofa, Gene Ontology annotations

The chemical reactions and pathways resulting in the breakdown of a protein or peptide covalently tagged with ubiquitin, via the N-end rule pathway. In the N-end rule pathway, destabilizing N-terminal residues (N-degrons) in substrates are recognized by E3 ligases (N-recognins), whereupon the substrates are linked to ubiquitin and then delivered to the proteasome for degradation.

Identifier: GO:0071596
Synonyms: ubiquitin-dependent protein breakdown via the N-end rule pathway; ubiquitin-dependent protein catabolism via the N-end rule pathway; ubiquitin-dependent protein degradation via the N-end rule pathway
Parent terms: is a proteasome-mediated ubiquitin-dependent protein catabolic process
Aspect: biological process
Evidence codes: IBA biological aspect of ancestor; IEA electronic annotation

Genes annotated directly (4):
- UBR1 (ubiquitin protein ligase E3 component n-recognin 1): involved in, IEA; IBA
- UBR4 (ubiquitin protein ligase E3 component n-recognin 4): involved in, IBA; IEA
- UBR3 (ubiquitin protein ligase E3 component n-recognin 3): involved in, IEA; IBA
- UBR2 (ubiquitin protein ligase E3 component n-recognin 2): involved in, IEA; IBA
